microRNA set: Hypertension
Species: Rattus norvegicus
Database: miEAA, MNDR precursor

microRNAs (4):
rno-mir-21 rno-mir-132 rno-mir-212 rno-mir-133a
